# putrescine biosynthesis III

Organism: Mus musculus
Source: MouseCyc, ConsensusPathDB

Genes (6):
- Azin2 (antizyme inhibitor 2)
- Oaz2 (ornithine decarboxylase antizyme 2)
- Oaz1 (ornithine decarboxylase antizyme 1)
- Azin1 (antizyme inhibitor 1)
- Oaz3 (ornithine decarboxylase antizyme 3)
- Odc1 (ornithine decarboxylase, structural 1)
